# eye disc posterior compartment

Organism: Drosophila melanogaster
Source: FlyBase phenotype annotations (phenotypic class, or the anatomical structure affected)

The posterior compartment of the eye disc.

Genes whose perturbation gives this phenotype (5):
- CycE (Cyclin E): CycE<I.hs.2sev> (larval stage) PMID:10790398
- da (daughterless): da<10> (somatic clone, third instar larval stage) PMID:8873754
- put (punt): put<10460> (somatic clone, third instar larval stage) PMID:8903352
- tkv (thickveins): tkv<4> (somatic clone, third instar larval stage) PMID:8903352
- wts (warts): wts<x1> (larval stage, somatic clone) PMID:12202036

Identifier: FBbt:00111556
Parent terms: is a imaginal disc posterior compartment; part of eye disc
